Compound: BRD3308
Species: Homo sapiens
Database: Probes & Drugs

Targets (4):
- NCOR2 (nuclear receptor corepressor 2): cellular pActivity 7.19
- HDAC3 (histone deacetylase 3): biochemical pActivity 7.19
- HDAC1 (histone deacetylase 1): biochemical pActivity 5.94; cellular pActivity 5.97
- HDAC2 (histone deacetylase 2): biochemical pActivity 5.9; cellular pActivity 5.97
